eukaryotic translation initiation factor 2B complex
Sus scrofa, Gene Ontology annotations

A multisubunit guanine nucleotide exchange factor which catalyzes the exchange of GDP bound to initiation factor eIF2 for GTP, generating active eIF2-GTP. In humans, it is composed of five subunits, alpha, beta, delta, gamma and epsilon.

Identifier: GO:0005851
Synonyms: eIF-2B; eif2B
Parent terms: is a guanyl-nucleotide exchange factor complex; part of cytoplasm
Aspect: cellular component
Evidence codes: IBA biological aspect of ancestor; IEA electronic annotation

Genes annotated directly (2):
- A0A8W4FH38: part of, IBA
- LOC100736566 (translation initiation factor eIF2B subunit delta): part of, IEA

Genes annotated directly: part of, IBA; IEA (4):
- EIF2B2 (eukaryotic translation initiation factor 2B subunit beta)
- EIF2B3 (eukaryotic translation initiation factor 2B subunit gamma)
- EIF2B5 (eukaryotic translation initiation factor 2B subunit epsilon)
- EIF2B1 (eukaryotic translation initiation factor 2B subunit alpha)
